Disease: scleroderma
Species: Rattus norvegicus
Database: Alliance of Genome Resources disease annotations
Description: A rheumatic disease that involves the abnormal growth of connective tissue, which supports the skin and internal organs.
Identifier: DOID:419
Synonyms: dermatosclerosis
Parent terms: is a rheumatic disease; is a collagen disease
Child terms with annotated genes: systemic scleroderma (112); localized scleroderma (7)
Evidence codes: IEA electronic annotation

Associated genes (1):
- RT1-CE16 (RT1 class I, locus CE16): implicated via orthology, IEA based on HLA-A (Hsa)

Further genes annotated to more specific terms (113):
Adamts13, Ccl4, Gstm2, Il2, Top2a, Gpx3, Il4, C3, Arpc2, Hmgb1l2, F11r, Jak2, Csf1, Col1a1, Cxcl6, Nat3, RT1-Ba, Fbn1, Cxcl9, Il27, Mmp1, Fli1, Pf4, Ace, Il25,
Hmgb1-ps34, Gstm1, Cxcl16, Tgfb1, Tap1, Tslp, Anxa5, Notch4, Flt4, Serpine1, Il1b, Hmgb1-ps8, Il1r1, Cd86, Ccl2, Ager, Il17f, Vegfa, Igfbp3, Selenop, Agt, Il13, Pecam1, Wrn, Il27ra,
F2, Hgf, Cxcr6, Slc11a1, Fosl2, Mmp1b, Cxcr3, Il13ra1, Ptgs2, Ccl12, Rbp4, Ngf, Cav1, Jam3, Esr2, Esr1, Nat1, Il13ra1-ps1, Ccl3, Ccr6, Mmp9, Ptpn22, Bank1, Ifng, Il17a,
Tgfbr1, Kdr, Edn1, Hmgb1l5, Clu, Chi3l1, Tlr2, Muc1, Bdnf, Lta, Il23r, Fcgr2a, Cp, Col3a1, Ccl20, Ctss, Il6, Fcgr2al1, Il10, Eln, Icam1, Irak1, Cfb, Vwf, Adipoq,
Cx3cr1, Hmgb1, Cxcl10, Tap2, Hmgb1-ps33, Pgf, Serpinf2, Cenpc, Cx3cl1, Hnrnpl, Stat4, Mmp3, Nat2
